GO term: UDP-N-acetylglucosamine-lysosomal-enzyme N-acetylglucosaminephosphotransferase activity
Species: Drosophila melanogaster
Database: Gene Ontology annotations
Description: Catalysis of the reaction: UDP-N-acetyl-D-glucosamine + lysosomal-enzyme D-mannose = UMP + lysosomal-enzyme N-acetyl-D-glucosaminyl-phospho-D-mannose.
Identifier: GO:0003976
Parent terms: is a phosphotransferase activity, for other substituted phosphate groups
Aspect: molecular function
Evidence codes: IDA direct assay

Shown not to apply (1):
- Gnptab (N-acetylglucosamine-1-phosphate transferase subunits alpha and beta): enables, IDA PMID:39178950
